Organism: Mus musculus
Source: Gene Ontology annotations
Aspect: biological process
Evidence codes: IEA electronic annotation; ISO sequence orthology

Genes annotated directly (1):
- Mt3 (metallothionein 3): involved in, ISO; IEA

GO term: negative regulation of hydrogen peroxide catabolic process
Any process that stops, prevents or reduces the frequency, rate or extent of hydrogen peroxide catabolic process.
Identifier: GO:2000296
Synonyms: negative regulation of H2O2 catabolic process; negative regulation of hydrogen peroxide breakdown; negative regulation of hydrogen peroxide catabolism; negative regulation of hydrogen peroxide degradation
Parent terms: is a negative regulation of catabolic process; is a negative regulation of hydrogen peroxide metabolic process; is a regulation of hydrogen peroxide catabolic process
Regulates: negatively regulates hydrogen peroxide catabolic process
